Organism: Drosophila melanogaster
Source: FlyEnrichr library GO Biological Process GeneRIF
Set type: genes linked to the term through PubMed papers that mention both

Genes (9):
192347 dsx N nito Phf7 Stat92E Sxl tra zld

Gene set: male germ-line sex determination (GO:0019100)
